Organism: Rattus norvegicus
Source: Gene Ontology annotations
Aspect: molecular function
Evidence codes: IBA biological aspect of ancestor; IDA direct assay; ISO sequence orthology

Genes annotated directly (3):
- Hmgb1 (high mobility group box 1): enables, IDA PMID:10962007
- Pin4 (peptidylprolyl cis/trans isomerase, NIMA-interacting 4): enables, ISO
- Snapc3 (small nuclear RNA activating complex, polypeptide 3): enables, IBA

GO term: bent DNA binding
Binding to DNA in a bent conformation.
Identifier: GO:0003681
Parent terms: is a DNA binding
